CDKL5 (Homo sapiens): relations recorded in curated interaction databases

CDKL5 interacts with ABL1 (IntAct) [PMID 17474147]; ARL13B (BioGRID) [PMID 35844135]; CDC37 (IntAct/BioGRID) [PMID 32707033]; CDH1 (BioGRID) [PMID 25468996]; DHX16 (IntAct/BioGRID) [PMID 26186194, 28514442]; DHX38 (IntAct/BioGRID) [PMID 26186194, 28514442]; FYN (IntAct) [PMID 17474147]; GOLGA2 (IntAct) [PMID 32296183]; GPALPP1 (IntAct/BioGRID) [PMID 26186194, 28514442]; GRB2 (IntAct) [PMID 17474147]; HDGFL2 (BioGRID) [PMID 26186194]; HDGFL3 (IntAct/BioGRID) [PMID 28514442]; KLHL20 (IntAct/BioGRID) [PMID 26186194, 28514442]; KRAS (BioGRID) [PMID 30639242]; LAMP1 (BioGRID) [PMID 34079125]; MACF1 (IntAct/BioGRID) [PMID 26186194, 28514442]; MECP2 (BioGRID) [PMID 15917271]; MGMT (BioGRID) [PMID 16226712]; MLH1 (IntAct/BioGRID) [PMID 21653829, 32296183]; PPP1CC (BioGRID) [PMID 30344098]; PRKG2 (IntAct/BioGRID) [PMID 23602568]; PTX3 (IntAct/BioGRID) [PMID 32707033]; RABL6 (IntAct/BioGRID) [PMID 26186194, 28514442]; SAR1B (BioGRID) [PMID 26186194]; SERPINB8 (IntAct/BioGRID) [PMID 26186194, 28514442, 33961781].
CDKL5 interacts with SKIC2 (IntAct/BioGRID) [PMID 21988832]; SNX27 (BioGRID) [PMID 34315543]; SPTBN4 (IntAct/BioGRID) [PMID 21653829]; TACC3 (IntAct/BioGRID) [PMID 21653829]; TRIM25 (BioGRID) [PMID 29117863]; UBAP2 (BioGRID) [PMID 26186194]; VIRMA (BioGRID) [PMID 29507755]; ZRANB1 (BioGRID) [PMID 35944360].